very-low-density lipoprotein particle clearance
Bos taurus, Gene Ontology annotations

The process in which a very-low-density lipoprotein particle is removed from the blood via receptor-mediated endocytosis and its constituent parts degraded.

Identifier: GO:0034447
Synonyms: VLDL clearance
Parent terms: is a plasma lipoprotein particle clearance
Aspect: biological process
Evidence codes: IEA electronic annotation; ISS sequence or structural similarity

Genes annotated directly (3):
- APOA5 (apolipoprotein A5): involved in, IEA
- APOE (apolipoprotein E): involved in, IEA; ISS
- VLDLR (very low density lipoprotein receptor): involved in, IEA
